Organism: Homo sapiens
Source: miEAA, miRPathDB GO Biological process mature

microRNAs (10):
hsa-miR-223-3p, hsa-miR-125a-5p, hsa-miR-34a-5p, hsa-miR-1181, hsa-miR-199b-5p, hsa-miR-451a, hsa-miR-1277-3p, hsa-miR-29b-1-5p, hsa-miR-125b-5p, hsa-miR-503-3p

microRNA set: regulation of receptor signaling pathway via JAK-STAT
